Organism: Homo sapiens
Source: DISEASES (Jensen lab), knowledge channel; confidence from 1 to 5

Genes annotated directly: confidence 4, UniProtKB-KW (6):
BPGM CYBC1 EPO PRF1 STX11 UNC13D

Genes annotated directly: confidence 5, MedlinePlus | confidence 4, UniProtKB-KW (9):
- CYBB (cytochrome b-245 beta chain)
- NCF1 (neutrophil cytosolic factor 1)
- VHL (von Hippel-Lindau tumor suppressor)
- NCF2 (neutrophil cytosolic factor 2)
- EPOR (erythropoietin receptor)
- NCF4 (neutrophil cytosolic factor 4)
- EGLN1 (egl-9 family hypoxia inducible factor 1)
- CYBA (cytochrome b-245 alpha chain)
- EPAS1 (endothelial PAS domain protein 1)

Genes annotated directly: confidence 5, MedlinePlus (9):
CSF3R ELANE G6PC3 GFI1 HAX1 JAGN1 TCIRG1 VPS45 WAS

Term: ICD10:D7
